# Lumbar kyphosis

Organism: Homo sapiens
Source: Human Phenotype Ontology gene annotations

Over curvature of the lumbar region.

Genes with this phenotype in their diseases (6):
- RPS6KA3 (ribosomal protein S6 kinase A3): Coffin-Lowry syndrome (OMIM:303600)
- SLF2 (SMC5/6 complex localization factor 2): Atelis syndrome 1 (OMIM:620184, 1/7)
- GALNS (galactosamine (N-acetyl)-6-sulfatase): mucopolysaccharidosis type 4A (OMIM:253000, 1/1)
- POLR3GL (RNA polymerase III subunit GL): short stature, oligodontia, dysmorphic facies, and motor delay (OMIM:619234, 2/3)
- AMN (amnion associated transmembrane protein): Imerslund-Grasbeck syndrome type 2 (OMIM:618882, 1/8)
- VPS33A (VPS33A core subunit of CORVET and HOPS complexes): Mucopolysaccharidosis-like syndrome with congenital heart defects and hematopoietic disorders (ORPHA:505248, occasional)

Further genes annotated to more specific terms (3):
- ATG7 (autophagy related 7)
- COL2A1 (collagen type II alpha 1 chain)
- FGFR3 (fibroblast growth factor receptor 3)

Identifier: HP:0008454
Synonyms: Lumbar gibbus deformity; Rounded lower back
Parent terms: is a Abnormal lumbar spine morphology
Child terms with annotated genes: Lumbar kyphoscoliosis (2); Lumbar kyphosis in infancy (1)
